microRNA set: positive regulation of retrograde protein transport, ER to cytosol (GO:1904154)
Species: Mus musculus
Database: miEAA, GO Annotations indirect mature

microRNAs (7):
mmu-miR-340-5p mmu-miR-3473a mmu-miR-741-3p mmu-miR-149-5p mmu-miR-882 mmu-miR-34b-5p mmu-miR-185-5p
